Compounds and their targets, DGIdb
Organism: Homo sapiens
Each line gives the genes, then the name.

CYP3A4 (DTC); TP53 (DTC); HSP90AA1 (DTC) -> SULCONAZOLE NITRATE
CYP3A4 (DTC); USP1 (DTC) -> PACHYRRIZINE
CYP3A4 (NCI) -> MICAFUNGIN
CYP3A4 (NCI); CYP2E1 (NCI) -> VALERIAN ROOT EXTRACT
CYP3A4 (PharmGKB) -> POSACONAZOLE
CYP3A4 (PharmGKB) -> clozapine n-oxide
CYP3A4 (PharmGKB) -> norfentanyl
CYP3A4 (PharmGKB); ADRA2A (TEND, TdgClinicalTrial); ADRA1A (TEND, TdgClinicalTrial) -> BENZPHETAMINE
CYP3A4 (PharmGKB); CYP2B6 (PharmGKB) -> ESMETHADONE
CYP3A4 (PharmGKB); EHMT2 (DTC) -> UMIFENOVIR
CYP3A4 (PharmGKB); ERVW-4 (inhibitor; ChEMBL) -> TIPRANAVIR
CYP3A4 (PharmGKB); PDF (TTD); CYP2C19 (PharmGKB) -> PROGUANIL
CYP3A4 (TdgClinicalTrial) -> AVI-4557
CYP3A4 (inhibitor; ChEMBL, DTC); GHSR (agonist; ChEMBL, TTD) -> TABIMORELIN
CYP3A43 (NCI) -> POMEGRANATE JUICE
CYP3A43 (NCI); CYP7B1 (NCI) -> GINKGO
CYP3A5 (PharmGKB) -> 3,4-dehydrocilostazol
CYP3A5 (PharmGKB); CYP2C9 (PharmGKB) -> 4-HYDROXYCYCLOPHOSPHAMIDE
CYP3A5 (PharmGKB); HRH1 (inhibitor; ChEMBL, GuideToPharmacology, TEND, TTD, TdgClinicalTrial); CYP2D6 (PharmGKB) -> CHLORPHENIRAMINE POLISTIREX
CYP3A5 (PharmGKB); PDE5A (inhibitor; GuideToPharmacology, TEND, TTD, TdgClinicalTrial) -> VARDENAFIL
CYP46A1 (TTD) -> PMID25514969-Compound-10
CYP46A1 (TTD) -> PMID25514969-Compound-Figure2-2
CYP46A1 (TTD) -> PMID25514969-Compound-11
CYP46A1 (TTD) -> PMID25514969-Compound-Figure3
CYP46A1 (TTD) -> PMID25514969-Compound-12
CYP46A1 (TTD) -> PMID25514969-Compound-13
CYP46A1 (TTD) -> PMID25514969-Compound-8
CYP46A1 (TTD) -> PMID25514969-Compound-9
CYP46A1 (TTD) -> PMID25514969-Compound-Figure2-3
CYP46A1 (TTD) -> PMID25514969-Compound-Figure2-4
CYP46A1 (TdgClinicalTrial) -> RC-8800
CYP46A1 (inhibitor; ChEMBL, GuideToPharmacology, TTD) -> SOTICLESTAT
CYP4A11 (inhibitor; GuideToPharmacology); CYP4F2 (inhibitor; GuideToPharmacology) -> TP0472993
CYP4F12 (inhibitor; GuideToPharmacology) -> HET0016
CYP4F2 (PharmGKB) -> Vitamin K antagonists
CYP4F2 (PharmGKB) -> PAFURAMIDINE
CYP4Z1 (inhibitor; GuideToPharmacology) -> COMPOUND 7 [PMID: 32302132]
CYP51A1 (TTD) -> VT-1129
CYP51A1 (inhibitor; ChEMBL) -> ISAVUCONAZONIUM SULFATE
CYP51A1 (inhibitor; GuideToPharmacology) -> COMPOUND 10 [PMID: 31663733]
